Organism: Nakaseomyces glabratus CBS 138
Source: Gene Ontology annotations
Aspect: biological process
Evidence codes: IEA electronic annotation

Genes annotated directly (2):
- CAGL0I09064g: acts upstream of or within, IEA
- GLC7 (type 1 serine/threonine-protein phosphatase catalytic subunit GLC7): acts upstream of or within, IEA

Further genes annotated to more specific terms (4):
- CAGL0D04620g
- CAGL0E05720g
- CAGL0H07535g
- CAGL0J11638g

GO term: positive regulation of attachment of mitotic spindle microtubules to kinetochore
Any process that activates or increases the frequency, rate or extent of attachment of spindle microtubules to kinetochore involved in mitotic sister chromatid segregation.
Identifier: GO:1902425
Synonyms: positive regulation of attachment of spindle microtubules to kinetochore involved in mitosis; positive regulation of attachment of spindle microtubules to kinetochore involved in mitotic sister chromatid segregation; positive regulation of attachment of spindle microtubules to mitotic chromosome; up regulation of attachment of spindle microtubules to kinetochore involved in mitosis; up regulation of attachment of spindle microtubules to kinetochore involved in mitotic sister chromatid segregation; up regulation of attachment of spindle microtubules to mitotic chromosome
Parent terms: is a positive regulation of attachment of spindle microtubules to kinetochore; is a regulation of attachment of mitotic spindle microtubules to kinetochore
Regulates: positively regulates attachment of mitotic spindle microtubules to kinetochore
Child terms with annotated genes: positive regulation of mitotic sister chromatid biorientation (5)
